Relations of Homo sapiens CEP128 in curated interaction databases, through Pathway Commons

CEP128 interacts with ABLIM1 (IntAct/BioGRID) [PMID 26638075]; ACTR2 (IntAct/BioGRID) [PMID 26638075]; ADSL (IntAct/BioGRID) [PMID 26638075]; AGTPBP1 (IntAct/BioGRID) [PMID 26638075]; AHCYL1 (IntAct/BioGRID) [PMID 26638075]; ALMS1 (IntAct/BioGRID) [PMID 26638075]; AMOT (IntAct/BioGRID) [PMID 26638075]; ANKRD26 (IntAct/BioGRID) [PMID 26638075]; ANKRD28 (IntAct/BioGRID) [PMID 26638075]; ANXA1 (IntAct/BioGRID) [PMID 26638075]; AP2A1 (IntAct/BioGRID) [PMID 26638075]; AP2B1 (IntAct/BioGRID) [PMID 26638075]; AP2S1 (IntAct/BioGRID) [PMID 26638075]; APC (IntAct/BioGRID) [PMID 26638075]; ARFGAP3 (IntAct/BioGRID) [PMID 26638075]; ARHGAP21 (IntAct/BioGRID) [PMID 26638075]; ARHGAP29 (IntAct/BioGRID) [PMID 26638075]; ARPC3 (IntAct/BioGRID) [PMID 26638075]; ASCC2 (IntAct/BioGRID) [PMID 26638075]; ASCC3 (IntAct/BioGRID) [PMID 26638075]; ATXN10 (IntAct/BioGRID) [PMID 26638075]; AURKA (IntAct/BioGRID) [PMID 26638075, 32989298]; BCAS3 (IntAct/BioGRID) [PMID 26638075]; BCAS4 (BioGRID) [PMID 26638075]; BCR (IntAct/BioGRID) [PMID 26638075].
CEP128 interacts with BICD1 (IntAct/BioGRID) [PMID 26638075]; BICD2 (IntAct/BioGRID) [PMID 26638075]; BMI1 (IntAct/BioGRID) [PMID 26638075]; C1orf198 (IntAct/BioGRID) [PMID 26638075]; C2CD3 (IntAct/BioGRID) [PMID 26638075]; CAMSAP1 (IntAct/BioGRID) [PMID 26638075]; CAMSAP2 (IntAct/BioGRID) [PMID 26638075]; CAMSAP3 (IntAct/BioGRID) [PMID 26638075]; CASK (IntAct/BioGRID) [PMID 26638075]; CBL (IntAct/BioGRID) [PMID 26638075]; CC2D1A (IntAct/BioGRID) [PMID 26638075]; CCDC102A (IntAct/BioGRID) [PMID 26638075]; CCDC112 (IntAct/BioGRID) [PMID 26638075]; CCDC138 (IntAct/BioGRID) [PMID 26638075]; CCDC14 (IntAct/BioGRID) [PMID 26638075]; CCDC18 (IntAct/BioGRID) [PMID 26638075]; CCDC22 (IntAct/BioGRID) [PMID 26638075]; CCDC66 (IntAct/BioGRID) [PMID 26638075]; CCDC77 (IntAct/BioGRID) [PMID 26638075]; CCDC85C (IntAct/BioGRID) [PMID 26638075]; CCNB1 (IntAct/BioGRID) [PMID 26638075]; CCNB2 (IntAct/BioGRID) [PMID 26638075]; CCP110 (IntAct/BioGRID) [PMID 26638075]; CCSER2 (IntAct/BioGRID) [PMID 26638075]; CDC123 (IntAct/BioGRID) [PMID 26638075].
CEP128 interacts with CDC20 (IntAct/BioGRID) [PMID 26638075]; CDK5 (IntAct/BioGRID) [PMID 26638075]; CDK5RAP2 (IntAct) [PMID 35709258]; CEP120 (IntAct/BioGRID) [PMID 26638075]; CEP131 (IntAct/BioGRID) [PMID 26638075]; CEP135 (IntAct/BioGRID) [PMID 26638075, 34079125]; CEP152 (IntAct/BioGRID) [PMID 24613305, 26638075]; CEP162 (IntAct/BioGRID) [PMID 26638075]; CEP164 (IntAct/BioGRID) [PMID 26638075]; CEP170 (IntAct/BioGRID) [PMID 26638075]; CEP170B (IntAct/BioGRID) [PMID 26638075]; CEP192 (IntAct/BioGRID) [PMID 26638075]; CEP20 (IntAct/BioGRID) [PMID 26638075]; CEP290 (IntAct/BioGRID) [PMID 26638075]; CEP350 (IntAct/BioGRID) [PMID 26638075]; CEP43 (IntAct/BioGRID) [PMID 26638075]; CEP44 (IntAct/BioGRID) [PMID 26638075]; CEP55 (IntAct/BioGRID) [PMID 26638075]; CEP63 (IntAct/BioGRID) [PMID 24613305, 26638075, 35709258]; CEP72 (IntAct/BioGRID) [PMID 26638075]; CEP85 (IntAct/BioGRID) [PMID 26638075]; CEP85L (IntAct/BioGRID) [PMID 26638075]; CEP89 (IntAct/BioGRID) [PMID 26638075]; CEP95 (IntAct/BioGRID) [PMID 26638075]; CEP97 (IntAct/BioGRID) [PMID 26638075].
CEP128 interacts with CFAP97 (IntAct/BioGRID) [PMID 26638075]; CIP2A (IntAct/BioGRID) [PMID 26638075]; CKAP5 (IntAct/BioGRID) [PMID 26638075]; CNTRL (IntAct/BioGRID) [PMID 26638075]; CNTROB (IntAct/BioGRID) [PMID 26638075]; COPA (IntAct/BioGRID) [PMID 26638075]; CPVL (IntAct/BioGRID) [PMID 26638075]; CRK (IntAct/BioGRID) [PMID 26638075]; CSNK1A1 (IntAct/BioGRID) [PMID 26638075]; CSNK1D (IntAct/BioGRID) [PMID 26638075]; CSNK1E (IntAct/BioGRID) [PMID 26638075]; CSPP1 (IntAct/BioGRID) [PMID 26638075]; CTNNAL1 (IntAct/BioGRID) [PMID 26638075]; CTNNB1 (IntAct/BioGRID) [PMID 26638075]; CYLD (IntAct/BioGRID) [PMID 26638075]; DAPK3 (IntAct/BioGRID) [PMID 26638075]; DBT (IntAct/BioGRID) [PMID 26638075]; DCAF4 (BioGRID) [PMID 37689310]; DCLK1 (IntAct/BioGRID) [PMID 26638075]; DCPS (BioGRID) [PMID 29478914]; DDX47 (IntAct/BioGRID) [PMID 26638075]; DEUP1 (BioGRID) [PMID 24613305]; DHX35 (IntAct/BioGRID) [PMID 26638075]; DLG5 (IntAct/BioGRID) [PMID 26638075]; DSP (IntAct/BioGRID) [PMID 26638075].
CEP128 interacts with DTNB (IntAct/BioGRID) [PMID 26638075]; DVL1 (IntAct/BioGRID) [PMID 26638075]; DVL2 (IntAct/BioGRID) [PMID 26638075]; DVL3 (IntAct/BioGRID) [PMID 26638075]; DYNLL1 (IntAct/BioGRID) [PMID 26638075]; ECD (IntAct/BioGRID) [PMID 26638075]; ECH1 (IntAct/BioGRID) [PMID 26638075]; EIF4ENIF1 (IntAct/BioGRID) [PMID 26638075]; ENTR1 (IntAct/BioGRID) [PMID 26638075]; ERC1 (IntAct/BioGRID) [PMID 26638075]; ERLIN2 (IntAct/BioGRID) [PMID 26638075]; EXOC4 (IntAct/BioGRID) [PMID 26638075]; FAM199X (IntAct/BioGRID) [PMID 26638075]; FAM83B (IntAct/BioGRID) [PMID 26638075]; FBF1 (IntAct/BioGRID) [PMID 26638075]; FERMT2 (IntAct/BioGRID) [PMID 26638075]; GID8 (IntAct/BioGRID) [PMID 26638075]; GIGYF1 (IntAct/BioGRID) [PMID 26638075]; GLUD1 (IntAct/BioGRID) [PMID 26638075]; GNB1 (IntAct/BioGRID) [PMID 26638075]; GPATCH1 (IntAct/BioGRID) [PMID 26638075]; GPX1 (IntAct/BioGRID) [PMID 26638075]; HAUS1 (IntAct/BioGRID) [PMID 26638075]; HAUS2 (IntAct/BioGRID) [PMID 26638075]; HAUS3 (IntAct/BioGRID) [PMID 26638075].
CEP128 interacts with HAUS4 (IntAct/BioGRID) [PMID 26638075]; HAUS5 (IntAct/BioGRID) [PMID 26638075]; HAUS6 (IntAct/BioGRID) [PMID 26638075]; HAUS7 (IntAct/BioGRID) [PMID 26638075]; HAUS8 (IntAct/BioGRID) [PMID 26638075]; HDAC1 (IntAct/BioGRID) [PMID 26949739]; HTATSF1 (IntAct/BioGRID) [PMID 26638075]; IBTK (IntAct/BioGRID) [PMID 26638075]; IFT22 (IntAct/BioGRID) [PMID 26638075]; IFT46 (IntAct/BioGRID) [PMID 26638075]; IFT57 (IntAct/BioGRID) [PMID 26638075]; IFT74 (IntAct/BioGRID) [PMID 26638075]; IFT81 (IntAct/BioGRID) [PMID 26638075]; INKA2 (IntAct/BioGRID) [PMID 26186194, 28514442, 33961781]; IPO11 (IntAct/BioGRID) [PMID 26638075]; IPO8 (IntAct/BioGRID) [PMID 26638075]; IQCB1 (IntAct/BioGRID) [PMID 26638075]; JUP (IntAct/BioGRID) [PMID 26638075]; KBTBD6 (IntAct/BioGRID) [PMID 26638075]; KIAA0753 (IntAct/BioGRID) [PMID 26638075]; KIAA1671 (IntAct/BioGRID) [PMID 26638075]; KIF14 (IntAct/BioGRID) [PMID 26638075]; KIF7 (IntAct/BioGRID) [PMID 26638075]; KIZ (IntAct/BioGRID) [PMID 26638075]; KRT18 (BioGRID) [PMID 34079125].
CEP128 interacts with LATS2 (IntAct/BioGRID) [PMID 26638075]; LMO7 (IntAct/BioGRID) [PMID 26638075]; LRRC47 (IntAct/BioGRID) [PMID 26638075]; LRRC49 (IntAct/BioGRID) [PMID 26638075]; LTV1 (IntAct/BioGRID) [PMID 26638075]; LUZP1 (IntAct/BioGRID) [PMID 26638075]; LZTS2 (IntAct/BioGRID) [PMID 26638075]; LZTS3 (IntAct/BioGRID) [PMID 26638075]; MAP7D3 (IntAct/BioGRID) [PMID 26638075]; MAPT (BioGRID) [PMID 36634849]; MB21D2 (IntAct/BioGRID) [PMID 26638075]; MECOM (BioGRID) [PMID 23858473]; MED4 (IntAct/BioGRID) [PMID 26638075]; MIB1 (IntAct/BioGRID) [PMID 26638075]; MIB2 (IntAct/BioGRID) [PMID 26638075]; MID2 (BioGRID) [PMID 26748699]; MOB4 (IntAct/BioGRID) [PMID 26638075]; MPHOSPH9 (IntAct/BioGRID) [PMID 26638075]; NARS1 (IntAct/BioGRID) [PMID 26638075]; NAV1 (IntAct/BioGRID) [PMID 26638075]; NCKAP1 (IntAct/BioGRID) [PMID 26638075]; NCKAP5L (IntAct/BioGRID) [PMID 26638075]; NDC80 (BioGRID) [PMID 34079125]; NDE1 (IntAct/BioGRID) [PMID 26638075]; NDEL1 (IntAct/BioGRID) [PMID 26638075].
CEP128 interacts with NDUFA5 (IntAct/BioGRID) [PMID 26638075]; NDUFS8 (IntAct/BioGRID) [PMID 26638075]; NEBL (IntAct/BioGRID) [PMID 26638075]; NECAP2 (IntAct/BioGRID) [PMID 26638075]; NEDD1 (IntAct/BioGRID) [PMID 26638075]; NFATC3 (IntAct/BioGRID) [PMID 26638075]; NIN (IntAct/BioGRID) [PMID 26638075, 28718761]; NINL (IntAct/BioGRID) [PMID 26638075, 28718761]; NME7 (IntAct/BioGRID) [PMID 26638075]; NPHP1 (IntAct/BioGRID) [PMID 26638075]; NPHP4 (IntAct/BioGRID) [PMID 26638075]; NPLOC4 (IntAct/BioGRID) [PMID 26638075]; NRBF2 (IntAct/BioGRID) [PMID 26638075]; NUP205 (IntAct/BioGRID) [PMID 26638075]; NXF1 (BioGRID) [PMID 22658674]; OCRL (IntAct/BioGRID) [PMID 26638075]; ODF2 (IntAct/BioGRID) [PMID 26638075]; ODF2L (IntAct/BioGRID) [PMID 26638075]; OFD1 (IntAct/BioGRID) [PMID 26496610, 26638075]; PAFAH1B1 (IntAct/BioGRID) [PMID 26638075]; PALLD (IntAct/BioGRID) [PMID 26638075]; PALS1 (IntAct/BioGRID) [PMID 26638075]; PAWR (IntAct/BioGRID) [PMID 26638075]; PCBP3 (IntAct/BioGRID) [PMID 26638075]; PCM1 (IntAct/BioGRID) [PMID 26638075, 34079125].
CEP128 interacts with PDCL (IntAct/BioGRID) [PMID 26638075]; PDLIM5 (IntAct/BioGRID) [PMID 26638075]; PDLIM7 (IntAct/BioGRID) [PMID 26638075]; PDZD11 (IntAct/BioGRID) [PMID 26638075]; PEF1 (IntAct/BioGRID) [PMID 26638075]; PHLDB2 (IntAct/BioGRID) [PMID 26638075]; PIBF1 (IntAct/BioGRID) [PMID 26638075]; PKN2 (IntAct/BioGRID) [PMID 26638075]; PLEKHG1 (IntAct/BioGRID) [PMID 26638075]; PLK1 (IntAct/BioGRID) [PMID 26638075]; PLK4 (BioGRID) [PMID 24613305]; PM20D2 (IntAct/BioGRID) [PMID 26638075]; POC5 (IntAct/BioGRID) [PMID 26638075, 35709258]; POLR2A (IntAct/BioGRID) [PMID 26638075]; PPP1R13B (IntAct/BioGRID) [PMID 26638075]; PPP2R3C (IntAct/BioGRID) [PMID 26638075]; PRKACA (IntAct/BioGRID) [PMID 26638075]; PROSER3 (IntAct/BioGRID) [PMID 26638075]; RAD50 (IntAct/BioGRID) [PMID 26638075]; RASAL2 (IntAct/BioGRID) [PMID 26638075]; RET (BioGRID) [PMID 26638075, 34079125]; RPGRIP1L (IntAct/BioGRID) [PMID 26638075]; S100A4 (BioGRID) [PMID 33961781]; S100A6 (BioGRID) [PMID 33961781]; SCLT1 (IntAct/BioGRID) [PMID 26638075].
CEP128 interacts with SDHA (IntAct/BioGRID) [PMID 26638075]; SEC24B (IntAct/BioGRID) [PMID 26638075]; SH3GLB1 (IntAct/BioGRID) [PMID 26638075]; SIPA1L1 (IntAct/BioGRID) [PMID 26638075]; SIPA1L2 (IntAct/BioGRID) [PMID 26638075]; SLAIN2 (IntAct/BioGRID) [PMID 26638075]; SLC25A12 (IntAct/BioGRID) [PMID 26638075]; SMG7 (IntAct/BioGRID) [PMID 26638075]; SORBS1 (IntAct/BioGRID) [PMID 26638075]; SPATA18 (IntAct/BioGRID) [PMID 26638075]; SPATA2 (IntAct/BioGRID) [PMID 26638075]; SPATA24 (IntAct/BioGRID) [PMID 26638075]; SPATA2L (IntAct/BioGRID) [PMID 26638075]; SPICE1 (IntAct/BioGRID) [PMID 26638075]; SRP72 (IntAct/BioGRID) [PMID 26638075]; SRSF2 (IntAct/BioGRID) [PMID 26638075]; SSX2IP (IntAct/BioGRID) [PMID 26638075]; STK3 (IntAct/BioGRID) [PMID 26638075]; STXBP4 (IntAct/BioGRID) [PMID 26638075]; SYNE3 (BioGRID) [PMID 34079125]; TANC1 (IntAct/BioGRID) [PMID 26638075]; TANK (IntAct/BioGRID) [PMID 26638075]; TBC1D31 (IntAct/BioGRID) [PMID 26638075]; TBK1 (IntAct/BioGRID) [PMID 26638075]; TCHP (IntAct/BioGRID) [PMID 26638075].
CEP128 interacts with TEX9 (IntAct/BioGRID) [PMID 26638075]; TJP1 (IntAct/BioGRID) [PMID 26638075]; TJP2 (IntAct/BioGRID) [PMID 26638075]; TMED2 (IntAct/BioGRID) [PMID 26638075]; TNRC6B (IntAct/BioGRID) [PMID 26638075]; TP53 (IntAct/BioGRID) [PMID 26638075]; TP53BP2 (IntAct/BioGRID) [PMID 26638075]; TPGS1 (IntAct/BioGRID) [PMID 26638075]; TRIM26 (IntAct/BioGRID) [PMID 26638075]; TRIM37 (IntAct/BioGRID) [PMID 26638075]; TRIM41 (IntAct/BioGRID) [PMID 26638075]; TRIM56 (IntAct/BioGRID) [PMID 26638075]; TRIM9 (IntAct/BioGRID) [PMID 26638075]; TRIP6 (IntAct/BioGRID) [PMID 26638075]; TSNAX (IntAct/BioGRID) [PMID 26186194, 26638075, 28514442, 33961781]; TTF2 (IntAct/BioGRID) [PMID 26638075]; TTK (IntAct/BioGRID) [PMID 26638075]; TTLL5 (IntAct/BioGRID) [PMID 26638075]; TXLNA (IntAct/BioGRID) [PMID 26638075]; TXLNG (IntAct/BioGRID) [PMID 26638075]; UNC45A (IntAct/BioGRID) [PMID 26638075]; USP54 (IntAct/BioGRID) [PMID 26638075]; VIM (IntAct/BioGRID) [PMID 30021884]; VIRMA (BioGRID) [PMID 29507755]; VPS33A (BioGRID) [PMID 29778605].
CEP128 interacts with VPS33B (BioGRID) [PMID 29778605]; VPS45 (IntAct/BioGRID) [PMID 26638075]; WASHC1 (IntAct/BioGRID) [PMID 26638075]; WASHC2A (IntAct/BioGRID) [PMID 26638075]; WASHC2C (IntAct/BioGRID) [PMID 26638075]; WASHC3 (IntAct/BioGRID) [PMID 26638075]; WASHC4 (IntAct/BioGRID) [PMID 26638075]; WASHC5 (IntAct/BioGRID) [PMID 26638075]; WDR83 (IntAct/BioGRID) [PMID 26638075]; WRAP73 (IntAct/BioGRID) [PMID 26638075]; XRCC5 (IntAct/BioGRID) [PMID 26496610]; XRN1 (IntAct/BioGRID) [PMID 26638075]; YTHDF1 (IntAct/BioGRID) [PMID 26638075]; YWHAH (IntAct/BioGRID) [PMID 26638075]; ZDBF2 (IntAct/BioGRID) [PMID 26638075]; ZNF622 (IntAct/BioGRID) [PMID 26638075]; ZSWIM8 (IntAct/BioGRID) [PMID 26638075].